Organism: Homo sapiens
Source: ChEA3 tissue library, skin
Content: genes co-expressed with the factor in samples of this tissue

Co-expressed genes (299):
HOXB5, HOXB8, HOXB3, HOXB4, HOXB2, PES1P1, MYH13, SYTL5, RP11-601H16.1, RP11-467M13.3, NBPF5P, RP11-697E23.1, OR10D3, MYH4, SUCLA2P2, RP11-299H22.3, DUXAP9, AC073091.2, RP11-419C19.1, CTD-2269E23.3, CTD-2269E23.2, RP11-42L13.3, RP11-335E8.1, OR51I1, SRSF1P1,
PCDHA7, OR8G2P, OR51B2, ATXN3L, GS1-600G8.4, HOXB9, EIF3FP1, PCDHA8, SOX5, AC000374.1, OR51B3P, OR8D1, PCDHA3, OR52D1, OR51B8P, MED15P1, PMPCAP1, OR51M1, OR8G1, AKAP8P1, OR8D2, OR8X1P, AC104389.31, OR51Q1, AL589743.1,
MYH1, PPFIBP1, TPTE, OR51B6, RP13-492C18.2, OR8G3, LA16C-60H5.7, PHB2, WI2-88277B6.1, OR8B2, RP11-275A14.1, RP11-419C19.3, RP11-262H14.5, RPP40P1, OR51I2, OR8B4, RP11-536C10.10, OR8B8, BAGE2, GOLGA2P11, RP11-702C7.1, MED15P7, HOXC6, ALK, OR8B10P,
FOXR2, SLC25A24P1, HOXB7, SLITRK5, RPL32P14, TMPRSS5, DNM1, COL19A1, AC009310.1, DMRTA1, NFYAP1, OR8B6P, ACTBL2, EYA4, POTEG, SLC26A2, TUBB8P1, OR8C1P, OR51J1, SALL4P1, ANKRD30A, CCDC144NL, POTEE, PCDHA2, NF1P6,
FP325317.1, POTEI, OR51A10P, MZF1, CTD-2134P3.2, AC136616.1, TUFMP1, OR8A2P, SLC6A10P, MELTF, SLC5A3, HAPLN1, MMP16, GTF2IP13, OR51B5, RP11-236F9.2, RP11-381O7.3, RP13-146A14.1, FAM186B, OGT, NBPF4, RYR2, NTN3, SPATA31C2, CENPIP1,
HOXC8, FAM27E3, MS4A13, LA16C-3G11.7, RP11-1415C14.3, SLC26A1, CH17-38B12.4, AACSP1, HOXC5, GLI4, WDR27, GRAMD4P2, HERC2P2, RP11-378I6.3, RP11-378I6.2, ITGB3, GGT7, E2F6P3, SLC16A6P1, NF1P8, FAR2P4, BMS1P22, RP11-460N11.2, OR8B9P, AL121578.5,
COL9A3, RP11-345K9.3, RP11-536C10.26, VENTXP3, RP11-498E11.2, AL356585.1, AL356585.2, RP11-574E24.3, TBX10, SORCS1, CLPSL1, GAMTP2, AQP7P1, MNX1, PHACTR2P1, OR8B1P, AGMO, SNX18P12, RHPN1, AC087499.5, OR51K1P, OR8Q1P, GSC, MTAP, H2AP,
MEOX2, RAC1P9, AP000705.6, ACP6, HOXD4, SUCLG2P4, ABCC6P1, BNIP3P4, ASCL5, EPHA3, GRAMD1B, ATP13A1, KCNV2, PHF2P2, FOXD1, AC012512.1, AC002075.3, PLXNB3, SLC25A24P2, ZNF648, BX004987.1, RP11-22B23.1, PCDHA6, INTS3, BMS1P13,
AQP7, SMG5, CYCSP6, OR6L2P, SMG1P5, ZNF355P, TXNL1P1, DCAF8, HOXC4, UHRF2, SAGE1, FAR2P1, TICRR, NSUN5P1, CSPG4, POTEH, CCNL2, AQP7P2, OR8G5, C20orf204, AL121578.7, CTB-60B18.10, MOCOS, HERC2P10, PRKDC,
RP11-167P23.4, DPY19L3, DDX12P, SUGP2, SDHC, RP11-746P2.3, PFKFB4, BICD1, QRFPR, POLR2J2, GOLGA8A, IL13RA2, AC104057.1, LTBP3, WWTR1, HM13, RP11-1023L17.2, PDCD11, AC009477.7, RP11-42L13.2, ADAM22, GATA4, GRM8, AC104073.1, AL050303.11,
NCAPD3, CHRM3, SP9, RP11-419L9.1, OR51AB1P, RP11-366M4.14, NKX6-1, TP53TG5, IGKV1OR-3, MORC4, RP11-667F9.1, TMTC2, NF1P7, ITGA1, MC4R, CGB3, GRAMD4P4, HGF, DZIP1, TFAP2B, PCDHA10, ZNF324, RP11-454P7.3, SGCA, SERPINE2,
PCDHB6, BX072566.1, INTS4, OR3D1P, AC009336.19, INTS4P2, AC098826.5, OR13G1, RP4-789D17.4, ARFGAP1, VN1R53P, RP11-373A6.1, ZNF783, HEATR1, RGPD2, MOSMO, INPP5F, STX16, LHX1, CREBZF, RP11-288C17.1, RP11-344E13.1, SRGAP2, ZFPM2

Transcription factor: HOXB6 (homeobox B6)
